chemoattractant activity
Danio rerio, FishEnrichr library Phenotype GeneRIF Predicted zscore

Set type: genes predicted for the term from their co-expression with genes already linked to it

Genes (65):
spry4 yap1 efemp2a slc4a2a itga2b hsf4 fn1b ripply1 olig4 ccn2a cdx1a pitx3 cdkn1ca snai1b ext2 lama5 ddc cxcl12b nkx2.7 dpt gli2a slc12a3 ren zbtb16a cnn2
mespba gfi1b rpl36 lrp2a lpp rpl22 msgn1 msna csrp1a myf5 fli1 hoxb1a cdx4 hnf1ba dysf myh11a smad1 spns2 slc26a6l1 myod1 meis1b rps19 angptl1a hoxc9a plod1a
sulf1 vegfc her8a tbx16l egfra sele tgfb1b cyp26c1 timp2a hoxd4a greb1 etsrp rap1b pdgfrb wnt3a
